Organism: Mus musculus
Source: miEAA, MNDR mature

microRNAs (21):
mmu-let-7c-5p, mmu-miR-100-5p, mmu-miR-101a-3p, mmu-miR-124-3p, mmu-miR-125a-5p, mmu-miR-125b-5p, mmu-miR-127-3p, mmu-miR-128-3p, mmu-miR-132-3p, mmu-miR-138-5p, mmu-miR-143-3p, mmu-miR-148a-3p, mmu-miR-219a-5p, mmu-miR-301a-3p, mmu-miR-30e-5p, mmu-miR-324-5p, mmu-miR-340-5p, mmu-miR-34b-5p, mmu-miR-376a-3p, mmu-miR-380-3p, mmu-miR-9-5p

microRNA set: fragile X syndrome
